Organism: Caenorhabditis elegans
Source: WormEnrichr library GO Biological Process AutoRIF
Set type: genes linked to the term through PubMed papers that mention both

Genes (23):
- air-2 (Aurora/IPL1-related protein kinase 2)
- brc-1 (Breast cancer type 1 susceptibility protein homolog;RING-type E3 ubiquitin transferase BRCA1)
- coh-4 (Rad21/Rec8-like protein C-terminal eukaryotic domain-containing protein)
- wapl-1 (WAPL domain-containing protein;Wings apart-like protein homolog 1)
- sgo-1 (Shugoshin)
- dpy-28 (Condensin complex subunit 1)
- smc-3 (Structural maintenance of chromosomes protein 3)
- sep-1 (Separin homolog sep-1)
- htp-3 (HORMA domain-containing protein)
- rad-51 (DNA repair protein RAD51 homolog)
- scc-3 (Cohesin subunit scc-3)
- gsp-1 (Serine/threonine-protein phosphatase PP1-alpha)
- lab-1 (Long arms of the bivalent protein 1)
- lrr-1 (PIF1/LRR1 pleckstrin homology domain-containing protein)
- hus-1 (Checkpoint protein)
- brc-2 (DNA repair protein brc-2)
- coh-3 (Rad21/Rec8-like protein C-terminal eukaryotic domain-containing protein)
- him-3 (HORMA domain-containing protein)
- smc-4 (Structural maintenance of chromosomes protein 4)
- xpf-1 (DNA repair endonuclease XPF)
- mix-1 (Mitotic chromosome and X-chromosome-associated protein mix-1)
- gsp-2 (Serine/threonine-protein phosphatase PP1-beta)
- rec-8 (Meiotic recombination protein rec-8)

Gene list: meiotic sister chromatid segregation (GO:0045144)
